Organism: Candida parapsilosis CDC317
Source: Gene Ontology annotations
Aspect: cellular component
Evidence codes: IEA electronic annotation

Genes annotated directly (2):
- KIP2 (Kip2p): located in, IEA
- CPAR2_201100 (uncharacterized protein): located in, IEA

GO term: cytoplasmic microtubule plus-end
Any microtubule plus-end that is part of a cytoplasmic microtubule.
Identifier: GO:1904511
Synonyms: growing microtubule plus end of cytoplasmic microtubule; microtubule plus end of cytoplasmic microtubule; microtubule plus-end of cytoplasmic microtubule
Parent terms: is a microtubule plus-end; part of cytoplasmic microtubule
